doxycycline
Homo sapiens, DSigDB

Evidence: PubChem bioassay activity

Targets (2):
- EHMT2 (euchromatic histone lysine methyltransferase 2): Potency 2.6679 uM
- FEN1 (flap structure-specific endonuclease 1): Potency 23.7781 uM
